Gene set: mgus
Species: Homo sapiens
Database: Harmonizome dataset GeneRIF Biological Term Annotations
Description: A plasma cell disorder in which an abnormal amount of a single immunoglobulin is present in the serum. Up to 25% of cases of monoclonal gammopathy of undetermined significance (MGUS) progress to a B-cell malignancy or myeloma. MGUS may occur in conjunction with various carcinomas, chronic inflammatory and infectious conditions, and other diseases. (Experimental Factor Ontology, EFO_0000203)
Set type: biological term
Association: gene-biological term associations from literature-supported statements describing functions of genes
Measurement: association by literature curation

Genes (13):
POT1 KIT SDC1 STOML2 CKS1B SPP1 DKK1 GSTP1 CDKN1B RASSF1 HGF MYC CCL3
